PSKH1
Homo sapiens, miEAA, miRTarBase mature

microRNAs (6):
hsa-miR-15a-5p, hsa-miR-149-5p, hsa-miR-124-3p, hsa-miR-15b-5p, hsa-miR-16-5p, hsa-miR-195-5p
